DNA-templated viral transcription
Bos taurus, Gene Ontology annotations

A transcription process that uses a viral DNA as a template.

Identifier: GO:0039695
Parent terms: is a viral transcription
Aspect: biological process
Evidence codes: IEA electronic annotation

Genes annotated directly (1):
- DHX9 (DExH-box helicase 9): involved in, IEA
